Organism: Rattus norvegicus
Source: miEAA, GO Annotations indirect mature

microRNAs (1):
- rno-miR-290

microRNA set: prostaglandin biosynthetic process (GO:0001516)
